Organism: Bos taurus
Source: Gene Ontology annotations
Aspect: biological process
Evidence codes: IEA electronic annotation

Genes annotated directly (1):
- GRHL2 (grainyhead like transcription factor 2): involved in, IEA

Further genes annotated to more specific terms (11):
- FAT2 (FAT atypical cadherin 2)
- FERMT1 (FERM domain containing kindlin 1)
- KANK1 (KN motif and ankyrin repeat domains 1)
- KANK2 (KN motif and ankyrin repeat domains 2)
- KIT (KIT proto-oncogene, receptor tyrosine kinase)
- KRT2 (keratin 2)
- NANOS1 (nanos C2HC-type zinc finger 1)
- PKN1 (protein kinase N1)
- PKN3 (protein kinase N3)
- ROCK1 (Rho associated coiled-coil containing protein kinase 1)
- TESK1 (testis associated actin remodelling kinase 1)

GO term: epithelium migration
The process in which the population of cells that make up an epithelium undergo directed movement.
Identifier: GO:0090132
Parent terms: is a tissue migration
Child terms with annotated genes: epithelial cell migration (11)
